# mmu-miR-667-3p

Organism: Mus musculus
Source: DIANA-TarBase v9

Targets supported by HITS-CLIP (4):
- Cited2 (Cbp/p300-interacting transactivator, with Glu/Asp-rich carboxy-terminal domain, 2)
- Gnb5 (guanine nucleotide binding protein (G protein), beta 5)
- Insr (insulin receptor)
- Ipo11 (importin 11)
